Organism: Rattus norvegicus
Source: miEAA, miRWalk GO mature

microRNAs (1):
rno-miR-132-3p

microRNA set: GO0035197 sirna binding
